Organism: Homo sapiens
Source: Human Protein Atlas

Genes (11):
FBP1, FBP2, G6PC1, G6PC2, G6PC3, GPI, PC, PCK1, PCK2, SDS, TPI1

Gene class: Gluconeogenesis
